Regulator: Daxx (Fas death domain-associated protein)
Species: Mus musculus
Database: RegNetwork

Targets (33):
- Atrx (ATRX, chromatin remodeler)
- Axin1 (axin 1)
- Birc2 (baculoviral IAP repeat-containing 2)
- Birc3 (baculoviral IAP repeat-containing 3)
- Ccnd1 (cyclin D1)
- Cenpc1 (centromere protein C1)
- Creb3l1 (cAMP responsive element binding protein 3-like 1)
- Csnk2a2 (casein kinase 2, alpha prime polypeptide)
- Dapk3 (death-associated protein kinase 3)
- Dmap1 (DNA methyltransferase 1-associated protein 1)
- Ets1 (Ets proto-oncogene 1, transcription factor)
- Fas (Fas cell surface death receptor)
- H3f3a (H3.3 histone A)
- Hipk1 (homeodomain interacting protein kinase 1)
- Hipk3 (homeodomain interacting protein kinase 3)
- Kif5b (kinesin family member 5B)
- Map3k5 (mitogen-activated protein kinase kinase kinase 5)
- Mapk8 (mitogen-activated protein kinase 8)
- Mcrs1 (microspherule protein 1)
- Mdm2 (MDM2 proto-oncogene)
- Mst1 (macrophage stimulating 1 (hepatocyte growth factor-like))
- Pml (promyelocytic leukemia)
- Rassf1 (Ras association (RalGDS/AF-6) domain family member 1)
- Relb (Relb proto-oncogene, NFKB subunit)
- Slc2a4 (solute carrier family 2 (facilitated glucose transporter), member 4)
- Smad4 (SMAD family member 4)
- Sumo1 (small ubiquitin-like modifier 1)
- Sumo2 (small ubiquitin-like modifier 2)
- Tgfbr1 (transforming growth factor, beta receptor I)
- Tgfbr2 (transforming growth factor, beta receptor II)
- Tnfrsf1a (tumor necrosis factor receptor superfamily, member 1a)
- Tnfrsf1b (tumor necrosis factor receptor superfamily, member 1b)
- Trp53 (transformation related protein 53)
